Organism: Homo sapiens
Source: Harmonizome dataset GeneRIF Biological Term Annotations
Set type: biological term
Association: gene-biological term associations from literature-supported statements describing functions of genes
Measurement: association by literature curation

Genes (8):
- CXCL10 (C-X-C motif chemokine ligand 10)
- CXCL11 (C-X-C motif chemokine ligand 11)
- CXCL9 (C-X-C motif chemokine ligand 9)
- DEFB4A (defensin beta 4A)
- EIF3M (eukaryotic translation initiation factor 3 subunit M)
- IL17A (interleukin 17A)
- TLR2 (toll like receptor 2)
- TLR9 (toll like receptor 9)

Gene set: herpetic
